MP_ABNORMAL_DEVELOPMENTAL_VASCULAR_REMODELING
Mus musculus, MSigDB 2026.2.Mm, Mammalian Phenotype Ontology

any anomaly in the process by which existing vessels are reorganized during development

Exact source: MP:0009577

Members (46):
- Arnt (aryl hydrocarbon receptor nuclear translocator)
- Pcsk5 (proprotein convertase subtilisin/kexin type 5)
- Aip (aryl-hydrocarbon receptor-interacting protein)
- Nrarp (Notch-regulated ankyrin repeat protein)
- Ate1 (arginyltransferase 1)
- Mib1 (MIB E3 ubiquitin protein ligase 1)
- Ptgs2 (prostaglandin-endoperoxide synthase 2)
- Foxc1 (forkhead box C1)
- Ccm2 (cerebral cavernous malformation 2)
- Slc13a4 (solute carrier family 13 (sodium/sulfate symporters), member 4)
- Arap3 (ArfGAP with RhoGAP domain, ankyrin repeat and PH domain 3)
- Efnb2 (ephrin B2)
- Arhgef15 (Rho guanine nucleotide exchange factor 15)
- Numb (NUMB endocytic adaptor protein)
- Rbpj (recombination signal binding protein for immunoglobulin kappa J region)
- Lef1 (lymphoid enhancer binding factor 1)
- Rbpms (RNA binding protein gene with multiple splicing)
- Acvrl1 (activin A receptor, type II-like 1)
- Dll4 (delta like canonical Notch ligand 4)
- Ripply3 (ripply transcriptional repressor 3)
- Slco2a1 (solute carrier organic anion transporter family, member 2a1)
- Cacna1c (calcium channel, voltage-dependent, L type, alpha 1C subunit)
- Cxcr4 (C-X-C motif chemokine receptor 4)
- Hif1a (hypoxia inducible factor 1, alpha subunit)
- Gpc3 (glypican 3)
- Tjp1 (tight junction protein 1)
- Piezo1 (piezo-type mechanosensitive ion channel component 1)
- Hpgd (hydroxyprostaglandin dehydrogenase 15 (NAD))
- Tfap2b (transcription factor AP-2 beta)
- Map3k7 (mitogen-activated protein kinase kinase kinase 7)
- Flna (filamin, alpha)
- Myh11 (myosin, heavy polypeptide 11, smooth muscle)
- Tbx4 (T-box 4)
- Tmem100 (transmembrane protein 100)
- Cep20 (centrosomal protein 20)
- Ednra (endothelin receptor type A)
- Erg (ETS transcription factor)
- Matr3 (matrin 3)
- Ptprb (protein tyrosine phosphatase receptor type B)
- Cxcl12 (C-X-C motif chemokine ligand 12)
- Arid3b (AT-rich interaction domain 3B)
- Vegfa (vascular endothelial growth factor A)
- Ahr (aryl-hydrocarbon receptor)
- Angpt2 (angiopoietin 2)
- Smarca4 (SWI/SNF related, matrix associated, actin dependent regulator of chromatin, subfamily a, member 4)
- Ptger4 (prostaglandin E receptor 4 (subtype EP4))
